Organism: Homo sapiens
Source: miEAA, GO Annotations indirect mature

microRNAs (224):
hsa-let-7b-5p, hsa-miR-1-3p, hsa-miR-100-5p, hsa-miR-103a-2-5p, hsa-miR-103a-3p, hsa-miR-107, hsa-miR-1224-3p, hsa-miR-1233-5p, hsa-miR-1234-3p, hsa-miR-1249-5p, hsa-miR-1253, hsa-miR-1260a, hsa-miR-1260b, hsa-miR-1271-3p, hsa-miR-1273h-5p, hsa-miR-1321, hsa-miR-138-2-3p, hsa-miR-142-3p, hsa-miR-145-5p, hsa-miR-149-3p, hsa-miR-154-5p, hsa-miR-155-5p, hsa-miR-15a-5p, hsa-miR-15b-5p, hsa-miR-16-5p,
hsa-miR-1827, hsa-miR-185-3p, hsa-miR-191-5p, hsa-miR-1910-3p, hsa-miR-192-5p, hsa-miR-193b-5p, hsa-miR-195-5p, hsa-miR-199a-5p, hsa-miR-19a-3p, hsa-miR-19b-3p, hsa-miR-200c-3p, hsa-miR-204-5p, hsa-miR-205-5p, hsa-miR-211-5p, hsa-miR-215-5p, hsa-miR-218-5p, hsa-miR-221-3p, hsa-miR-23a-3p, hsa-miR-2467-3p, hsa-miR-26a-1-3p, hsa-miR-26a-5p, hsa-miR-26b-5p, hsa-miR-30b-3p, hsa-miR-30d-5p, hsa-miR-3116,
hsa-miR-3121-5p, hsa-miR-3151-5p, hsa-miR-3161, hsa-miR-3170, hsa-miR-3183, hsa-miR-3184-3p, hsa-miR-3187-3p, hsa-miR-3190-5p, hsa-miR-3191-5p, hsa-miR-326, hsa-miR-329-5p, hsa-miR-330-5p, hsa-miR-335-5p, hsa-miR-340-3p, hsa-miR-340-5p, hsa-miR-34a-5p, hsa-miR-3612, hsa-miR-3614-5p, hsa-miR-362-5p, hsa-miR-3664-3p, hsa-miR-3680-5p, hsa-miR-3689a-3p, hsa-miR-3689b-3p, hsa-miR-3689c, hsa-miR-374a-5p,
hsa-miR-375-3p, hsa-miR-377-5p, hsa-miR-3929, hsa-miR-3937, hsa-miR-3977, hsa-miR-424-5p, hsa-miR-4252, hsa-miR-4257, hsa-miR-4271, hsa-miR-4275, hsa-miR-4283, hsa-miR-4287, hsa-miR-4433a-3p, hsa-miR-4438, hsa-miR-4469, hsa-miR-4478, hsa-miR-448, hsa-miR-4489, hsa-miR-4492, hsa-miR-4495, hsa-miR-4498, hsa-miR-4505, hsa-miR-4510, hsa-miR-451b, hsa-miR-4529-5p,
hsa-miR-4537, hsa-miR-455-3p, hsa-miR-455-5p, hsa-miR-4668-3p, hsa-miR-4684-5p, hsa-miR-4685-3p, hsa-miR-4695-5p, hsa-miR-4711-5p, hsa-miR-4723-3p, hsa-miR-4725-3p, hsa-miR-4728-5p, hsa-miR-4731-5p, hsa-miR-4739, hsa-miR-4740-3p, hsa-miR-4746-3p, hsa-miR-4747-5p, hsa-miR-4756-5p, hsa-miR-4768-3p, hsa-miR-4779, hsa-miR-4798-3p, hsa-miR-485-5p, hsa-miR-497-5p, hsa-miR-5001-5p, hsa-miR-5004-5p, hsa-miR-500a-5p,
hsa-miR-500b-5p, hsa-miR-510-5p, hsa-miR-512-5p, hsa-miR-518c-5p, hsa-miR-5196-5p, hsa-miR-548ac, hsa-miR-548ae-3p, hsa-miR-548ah-3p, hsa-miR-548aj-3p, hsa-miR-548am-3p, hsa-miR-548aq-3p, hsa-miR-548bb-3p, hsa-miR-548c-3p, hsa-miR-548d-3p, hsa-miR-548h-3p, hsa-miR-548j-3p, hsa-miR-548x-3p, hsa-miR-548z, hsa-miR-550a-3-5p, hsa-miR-550a-5p, hsa-miR-550b-2-5p, hsa-miR-551b-5p, hsa-miR-552-3p, hsa-miR-5571-3p, hsa-miR-5582-3p,
hsa-miR-5690, hsa-miR-5694, hsa-miR-5787, hsa-miR-580-3p, hsa-miR-599, hsa-miR-6086, hsa-miR-6127, hsa-miR-6129, hsa-miR-6130, hsa-miR-6133, hsa-miR-6134, hsa-miR-6499-3p, hsa-miR-650, hsa-miR-6500-3p, hsa-miR-6511a-3p, hsa-miR-6511a-5p, hsa-miR-6511b-3p, hsa-miR-6515-5p, hsa-miR-6516-3p, hsa-miR-6516-5p, hsa-miR-655-5p, hsa-miR-661, hsa-miR-665, hsa-miR-6715a-3p, hsa-miR-6715b-3p,
hsa-miR-6729-3p, hsa-miR-6764-3p, hsa-miR-6769b-3p, hsa-miR-6770-5p, hsa-miR-6771-3p, hsa-miR-6778-5p, hsa-miR-6779-5p, hsa-miR-6780a-5p, hsa-miR-6780b-5p, hsa-miR-6783-5p, hsa-miR-6785-5p, hsa-miR-6797-5p, hsa-miR-6799-5p, hsa-miR-6807-5p, hsa-miR-6817-3p, hsa-miR-6824-3p, hsa-miR-6827-3p, hsa-miR-6832-3p, hsa-miR-6838-5p, hsa-miR-6840-3p, hsa-miR-6855-5p, hsa-miR-6867-3p, hsa-miR-6872-3p, hsa-miR-6872-5p, hsa-miR-6883-5p,
hsa-miR-6884-5p, hsa-miR-6885-3p, hsa-miR-6892-3p, hsa-miR-6894-5p, hsa-miR-7106-5p, hsa-miR-7107-5p, hsa-miR-7113-3p, hsa-miR-7151-3p, hsa-miR-7154-3p, hsa-miR-7155-5p, hsa-miR-7160-5p, hsa-miR-7162-3p, hsa-miR-762, hsa-miR-764, hsa-miR-7854-3p, hsa-miR-7977, hsa-miR-8064, hsa-miR-8485, hsa-miR-877-3p, hsa-miR-877-5p, hsa-miR-92a-2-5p, hsa-miR-93-3p, hsa-miR-96-3p, hsa-miR-98-5p

microRNA set: long-chain fatty acid import into cell (GO:0044539)
